Clavibacter michiganensis subsp. michiganensis: curated Gene Ontology annotations
Source: UniProt-GOA
Evidence codes: IDA direct assay

defense response to Gram-positive bacterium (biological process, GO:0050830)
- micA (Lantibiotic michiganin-A): involved in, IDA PMID:16957199

pore complex assembly (biological process, GO:0046931)
- micA: involved in, IDA PMID:16957199

extracellular region (cellular component, GO:0005576)
- micA: located in, IDA PMID:16957199
